# Culler-Jones syndrome

Organism: Homo sapiens
Source: Alliance of Genome Resources disease annotations
Evidence codes: IAGP association of genotype and phenotype

A syndrome that is characterized by hypopituitarism (mainly growth hormone deficiency), and/or postaxial polydactyly and has material basis in autosomal dominant heterozygous mutation in the GLI2 gene on chromosome 2q14. Midline facial defects and developmental delay can also be seen. The condition shows incomplete penetrance and high variable expressivity.

Associated genes (1):
- GLI2 (GLI family zinc finger 2): implicated, IAGP

Identifier: DOID:0080328
Synonyms: CJS; Pallister-Hall syndrome 2; PHS2; POSTAXIAL POLYDACTYLY-ANTERIOR PITUITARY ANOMALIES-FACIAL DYSMORPHISM SYNDROME
Parent terms: is a autosomal dominant disease; is a polydactyly; is a Pallister-Hall syndrome; is a hypopituitarism
